# regulation of mesoderm development

Organism: Homo sapiens
Source: Harmonizome dataset GO Biological Process Annotations 2015
Set type: biological process

Any process that modulates the frequency, rate or extent of mesoderm development. (Gene Ontology, GO_2000380)

Genes (15):
- ETV2 (ETS variant transcription factor 2)
- CER1 (cerberus 1, DAN family BMP antagonist)
- SMAD2 (SMAD family member 2)
- NODAL (nodal growth differentiation factor)
- MESP1 (mesoderm posterior bHLH transcription factor 1)
- SHH (sonic hedgehog signaling molecule)
- MIXL1 (Mix paired-like homeobox)
- SFRP2 (secreted frizzled related protein 2)
- TP63 (tumor protein p63)
- DKK1 (dickkopf Wnt signaling pathway inhibitor 1)
- FGFR1 (fibroblast growth factor receptor 1)
- SOX17 (SRY-box transcription factor 17)
- BMPR1A (bone morphogenetic protein receptor type 1A)
- WNT3A (Wnt family member 3A)
- RPS6KA6 (ribosomal protein S6 kinase A6)

Link: http://amigo.geneontology.org/amigo/term/GO:2000380
